Organism: Sus scrofa
Source: Gene Ontology annotations
Aspect: biological process
Evidence codes: IEA electronic annotation

Genes annotated directly (2):
- RIOK3 (RIO kinase 3): involved in, IEA
- EPG5 (ectopic P-granules 5 autophagy tethering factor): involved in, IEA

GO term: cellular response to dsDNA
Any process that results in a change in state or activity of a cell (in terms of movement, secretion, enzyme production, gene expression, etc.) as a result of a double-stranded DNA stimulus.
Identifier: GO:1990786
Parent terms: is a cellular response to nitrogen compound; is a response to dsDNA
